Organism: Rattus norvegicus
Source: Gene Ontology annotations
Aspect: molecular function
Evidence codes: IEA electronic annotation; ISS sequence or structural similarity

Genes annotated directly (1):
- Bkgd: enables, IEA; ISS

GO term: dehydro-L-gulonate decarboxylase activity
Catalysis of the reaction: 3-dehydro-L-gulonate + H+ = L-xylulose + CO2.
Identifier: GO:0047842
Parent terms: is a carboxy-lyase activity
